Relations of Homo sapiens FAM78A in MSigDB transcription factor motif sets, through Pathway Commons

FAM78A has its expression controlled by AHR; ATF1; ATF3; CUX1; ETS2; GCM1; GTF3A; MAF; PAX2; PAX4; STAT6; TBP; TCF3; ZEB1; ZHX2.